microRNA: hsa-miR-514b-5p
Species: Homo sapiens
Database: DIANA-TarBase v9

Targets supported by HITS-CLIP (23):
- HMGN3 (high mobility group nucleosomal binding domain 3)
- BUB3 (BUB3 mitotic checkpoint protein)
- ZNF292 (zinc finger protein 292)
- SARAF (store-operated calcium entry associated regulatory factor)
- ZDHHC23 (zDHHC palmitoyltransferase 23)
- HIF1A (hypoxia inducible factor 1 subunit alpha)
- AKIRIN1 (akirin 1)
- PJA2 (praja ring finger ubiquitin ligase 2)
- BICD1 (BICD cargo adaptor 1)
- UBN2 (ubinuclein 2)
- GDI1 (GDP dissociation inhibitor 1)
- CHMP7 (charged multivesicular body protein 7)
- INPP4A (inositol polyphosphate-4-phosphatase type I A)
- BIRC6 (baculoviral IAP repeat containing 6)
- BMPR1A (bone morphogenetic protein receptor type 1A)
- RAB3GAP1 (RAB3 GTPase activating protein catalytic subunit 1)
- PNRC1 (proline rich nuclear receptor coactivator 1)
- ZHX1 (zinc fingers and homeoboxes 1)
- ICE1 (interactor of little elongation complex ELL subunit 1)
- TUT4 (terminal uridylyl transferase 4)
- QSER1 (glutamine and serine rich 1)
- HMGCS1 (3-hydroxy-3-methylglutaryl-CoA synthase 1)
- ST8SIA2 (ST8 alpha-N-acetyl-neuraminide alpha-2,8-sialyltransferase 2)
